# positive regulation of mast cell activation involved in immune response

Organism: Mus musculus
Source: Gene Ontology annotations
Aspect: biological process
Evidence codes: IMP mutant phenotype

Any process that activates or increases the frequency, rate, or extent of mast cell activation as part of an immune response.

Genes annotated directly (1):
- Sphk2 (sphingosine kinase 2): involved in, IMP PMID:17346996

Identifier: GO:0033008
Parent terms: is a positive regulation of immune effector process; is a positive regulation of mast cell activation; is a positive regulation of immune response
Regulates: positively regulates mast cell activation involved in immune response
